# Industrial Dermatosis

Organism: Homo sapiens
Source: DisGeNET, curated associations
Class: Disease or Syndrome

Associated genes (8):
- NAT1 (N-acetyltransferase 1): score 0.30; CTD; 1 papers
- NAT2 (N-acetyltransferase 2): score 0.30; CTD; 1 papers
- ALDH2 (aldehyde dehydrogenase 2 family member): score 0.30; CTD; 1 papers
- BDKRB2 (bradykinin receptor B2): score 0.30; CTD; 1 papers
- HLA-DMA (major histocompatibility complex, class II, DM alpha): score 0.30; CTD; 1 papers
- IL10 (interleukin 10): score 0.30; CTD; 1 papers
- KNG1 (kininogen 1): score 0.30; CTD; 1 papers
- FOXP3 (forkhead box P3): score 0.30; CTD; 1 papers

UMLS: C0086457
